pyrimidine ribonucleoside biosynthetic process
Escherichia coli K-12, Gene Ontology annotations

The chemical reactions and pathways resulting in the formation of any ribonucleoside, a nucleoside in which a pyrimidine base is linked to a ribose (beta-D-ribofuranose) molecule.

Identifier: GO:0046132
Synonyms: pyrimidine ribonucleoside anabolism; pyrimidine ribonucleoside biosynthesis; pyrimidine ribonucleoside formation; pyrimidine ribonucleoside synthesis
Parent terms: is a ribonucleoside biosynthetic process; is a pyrimidine ribonucleoside metabolic process; is a pyrimidine nucleoside biosynthetic process
Child terms with annotated genes: uridine biosynthetic process (1)
Aspect: biological process
Evidence codes: IBA biological aspect of ancestor

Genes annotated directly (1):
- pyrE (orotate phosphoribosyltransferase): involved in, IBA

Further genes annotated to more specific terms (1):
cdd
